Regulon: HB25 binding targets (part 3 of 3)
Species: Arabidopsis thaliana
Database: Plant Cistrome DAP-seq (O'Malley et al. 2016)
Family: ZFHD
Product: homeobox protein 25
GEO sample: GSM1925740
Assay: DAP-seq on PCR-amplified, unmethylated leaf genomic DNA
Peaks: 24051
Target rule: peak summit from 1,000 bp upstream to 200 bp downstream of the gene start

Genes with a peak near their start, continued:
AT5G34869, TOC64-III, AT4G33640, DES1, AT1G73120, EOL1, AT1G58265, AT3G10970, AT4G07786, AT1G03890, AT5G57625, GDI1, AT1G30470, AT1G73885, AT2G24360, AT4G27870, CPK6, AT5G14770, AT5G01790, AT2G05590, ABCG32, NAP12, JAZ1, AT2G31981, EIN3,
AT3G30390, AT1G21070, AT4G23680, HSFB3, UBC25, IAA15, AT5G01290, AT5G44900, AT5G55507, AT4G26340, AT3G01202, AT2G02960, AT4G29570, AT3G30380, AT3G57200, HEXO3, NRAMP1, MPK19, PRAF1, AT4G04985, AT5G62240, AT1G16000, ASY1, AT2G26970, AT5G42720,
AT2G35585, LHCB2.1, AOC1, AT4G12220, ERF1, YUC2, AT3G43580, AT1G15010, AT5G27980, GPAT9, AT5G48510, AT4G26600, AT2G34820, TH1, NAC090, SSP4, AT4G15610, AT5G09890, LCR53, MIR775, cpHsc70-2, AT1G31950, AT5G05070, AT4G14230, AT5G59050,
PGL4, NFD4, AT3G16880, AT2G22160, AGP1, ARAB-1, FUT8, AT5G35530, AT1G27213, NGA4, AT3G47170, AT5G60370, AT5G28470, AT1G73570, AT2G39520, AT1G76980, CKS, AT3G51940, AT4G25030, AT3G27350, AT5G44450, CM3, LBD13, TET9, AT1G08315,
PLT1, AT3G25750, AT2G47340, AT1G67310, AT3G14280, MYB84, TSC10A, PGSIP5, AT5G62760, AT2G28220, AT1G48190, AT1G14310, LSU3, RLP51, MEE62, AT5G47550, EP3, AT1G14430, AT2G44210, ALMT9, FBS1, AT5G57730, AT1G12015, AT4G21445, HK5,
AT5G35526, CML43, CRS1, AT1G28100, AT1G70581, AT5G04760, RAP, AT5G35180, AT3G52030, AT5G08200, MAF1, GATL7, AT5G47510, CPK9, AT4G30150, LCR23, AT5G67130, EDA5, AT4G26810, RPL12-B, PUB15, AT5G61345, PSK6, AT5G43455, AT1G61260,
SUV2, ARA12, AT1G63010, AT1G14300, AT3G53670, AT3G47348, SCRL4, AT5G35690, CPFTSY, AT5G01215, bHLH34, AATP1, IRX9-L, ICK6, PP2-A13, AT5G26692, AT3G45500, AT4G18975, ALF5, BGLU18, AT1G13610, AT5G60700, LRL2, DOF4.5, AT3G56260,
AT2G42390, AT3G01230, GUS3, RFO1, ABCB12, EXT13, AT2G24870, CPC, AT3G30160, AT1G72510, AT1G09812, AT5G54145, AT4G33550, NHD1, AGL16, PAH2, SUS6, GATA1, ACT9, AT5G49530, AT4G02715, AT3G14830, XPO1A, LBA1, AT1G64840,
AT1G51030, AT3G04250, SCAMP4, AT1G64380, CBL7, AT1G08790, PRL1, MLO1, MYB47, AT2G20380, PEP7, CPK23, AT1G61910, RWA1, AT1G79910, GLE1, AT2G33890, AT4G18180, AT4G26660, AT4G08395, AT2G44430, SLD1, AT1G27008, SHV3, AT1G05290,
AT2G29030, AT4G08580, ARA-2, AT5G49870, DCP1, SDH8, AT3G10900, AT3G46770, AT4G13690, AT4G15470, DUF9, MLP329, AT1G61890, AT1G80970, BPC3, AT5G42504, AT5G42000, U12, AT2G02880, D27, YLMG1-1, AT5G51250, AT5G43403, AT1G28600, EMB976,
AT4G37210, AT2G24470, PIP5K1, AT3G57450, MYB1, FDM2, PIRL8, RPT6A, CYP78A6, AT4G33620, AT1G71070, AT5G11700, AT1G47470, AT3G27420, RD21B, AT5G08139, AT3G60660, AT3G23300, AT5G52820, AT2G47050, AT2G44140, AT2G30985, ALY2, AT2G18890, AT4G26255,
PLP5, AT4G02750, AT2G17110, AT5G28180, AT3G17800, AT3G14190, AT1G66045, AT3G07380, SRS5, AT1G14260, AGL72, UBC3, AT5G27530, TIC110, AT5G43175, SAMDC, CRF6, GB2, AT2G16575, GAUT11, PRR2, PTR3, AT5G17700, AT3G22968, AT5G43930,
AT5G24650, FPA, AT5G27238, CRF2, AAP7, AT1G77880, AT1G67510, PUB29, HOL2, AT2G36325, AT1G47730, IDH-IV, AT2G27590, AT1G65845, AT4G14920, AT3G06130, AT2G43670, AT4G24590, AT3G23175, SPO11-2, CYP89A2, AT5G43745, SUT4, NAC016, ATML1,
APX5, AT3G21300, CSDP1, AT2G27410, AT1G53210, AT5G20820, AT3G23940, TGA4, AT1G32570, GRF3, AT5G37890, AT3G42130, AT1G64300, PP2A-2, AT5G19730, AT5G12050, AT1G62690, CRCK3, AT4G35380, AT2G37520, AT4G01090, AT1G01320, FAF1, AT1G50050, PME3,
AT4G29590, AT1G23840, AT2G05632, PP2-A8, AT2G31730, AT2G14860, PCN, AT3G25580, AT4G16155, ACT12, AT2G23520, AT2G47500, AT3G62120, MIR405d, ATNTT2, ATPK7, AT3G22910, C2, PEN3, AT3G44090, PPOX, ZFP4, AT4G10910, BGLU28, AT1G76600,
ATDOF4.2, SOS2, AT2G38500, WSD1, F3H, WIN2, AT5G44260, AT1G79520, AT4G29600, AT1G48145, AT5G65660, AT5G37520, AT3G28200, AT4G37660, YAB5, RECQL2, AT3G51390, AT1G71360, RIN4, AT1G29470, RABG1, AT1G22460, AT5G17270, AT2G27710, PIT1,
AT5G65590, AT5G14980, AT5G04460, TRM4, PAP2, CRF5, AT2G34810, AT1G32030, AT3G61610, AT4G11900, AT3G45800, AT1G58602, HGL1, HYL1, EDE1, AT3G44700, M10, AT5G13560, AT4G36610, AT3G04170, AT5G24890, AT2G28315, AT4G22400, AT4G39820, AT3G03680,
XRI1, AT3G13010, ACT11, AT1G75717, AT1G80150, NFU3, AT2G14870, AT1G72420, SPL7, DR4, AT1G62886, AT2G05160, NUDX25, AT1G07100, AT4G26180, AT5G14140, AT3G26050, mtLPD1, AT5G23212, AT5G49280, AT3G23040, TBL18, AT2G22070, DPB, NF-YA4,
AT2G02690, AT5G61390, AT5G44710, AT4G05265, AT1G07750, dNK, AAP5, UXS5, AT2G30480, ROT3, XTH20, AT5G63710, AT1G03730, AT3G61660, AT3G03430, AT1G12310, AT3G56300, AT5G54830, AGP19, AT4G26240, AT3G18350, MYB65, AT1G75360, TRZ4, CYP82C3,
AT5G60142, AT4G19930, PLP6, AT1G51250, CLE8, NF-YC9, AT3G20800, AT3G15115, HDT4, AT1G72855, AT5G23690, RTE1, SRO5, EIF4E, AT3G24240, AT1G29100, GAI, AT1G76010, AT4G10800, AT1G11060, TFIIIA, AT4G13030, AT5G62560, TDP1, GN,
RABA5d, AT2G22060, AT3G58670, TYRDC, AT3G46901, TTG1, AT5G65900, AT4G07675, HMA5, AT2G19530, AT2G10930, SLAH1, AT4G11770, AT5G67460, LCR7, NAC070, AT5G16740, AT5G63630, COW1, AT3G08020, AT2G26600, AtIPCS1, AT1G52860, AT2G05320, AT5G50330,
AT3G62000, CORI3, AT3G25573, KNAT2, HAI2, POLA3, CXIP4, AT4G02120, AT5G52270, AT1G73130, CRK, HB52, UBC4, AT5G55950, AT1G53110, AIR1, AT1G22330, AT1G13609, AT4G10895, WOX14, GEX3, POP2, AT3G19200, DXR, STP11,
AT3G54570, PLPB, STP1, AT2G17442, ERL1, AT5G18230, MDAR4, PAPS3, AT3G50620, AT5G06040, LAS, SAP, ARI16, OPT8, AT5G28050, AT1G30280, AT2G36290, AT5G10410, AT4G08850, AT1G02590, AT5G67490, AT1G31730, AT5G53570, BBX8, AT1G69550,
BZS1, CEP1, AT1G18560, AT5G46680, AT5G50840, AT5G59770, AT3G32040, AT1G07615, AT3G04050, ILP1, AT2G19010, AT5G25490, NHX3, CYP715A1, UMAMIT38, AT1G74870, BETA-OHASE 1, AT5G39220, WRKY15, AT1G59570, RL3, GPT2, AT3G29680, AT4G02340, NdhS,
eIF6A, AT1G57700, AT1G36940, GAUT1, AT2G33490, WRKY75, AT1G57600, MSL6, AT5G24320, AT4G37510, AT2G16270, AT3G12020, AT2G40008, DEG2, PSKR1, AT5G09490, AT3G22104, MIR399a, AT4G25780, AT4G31805, AT5G43690, AT4G39190, AT4G12731, FMO, PRA1.H,
AT3G27025, MYB68, TCX2, MYB66, CYP71B30P, AT2G40280, BPM4, AT5G60380, VEL1, AT1G75163, ZCF37, Fh5, AT3G14540, ROPGEF6, EMB3010, AT3G03240, AT2G25520, AT5G48630, TRM26, AT3G26820, AXS1, AT2G27130, MES5, AT2G15260, AT3G49050,
TBL27, AT2G43660, AT1G15002, BGLU32, SSI2, AT1G68180, AT5G05180, AT1G10120, CYP77B1, HINT3, AT5G13890, AT5G04320, AT5G38690, AT4G05630, AT5G62420, Hsp89.1, LAG13, AGT2, AT1G25320, BGLU1, SUN1, EMB2813, AT3G52990, HB21, AT1G52857,
ALB1, AT1G32385, AT5G43920, AT1G58150, AT4G15270, LSM3A, XYP2, XW6, AT3G10080, AT5G65880, TIFY8, ABCG7, AT1G70080, YY1, AT1G05340, HMGB6, AT3G17920, AT5G26090, AT3G50780, AT2G46620, AT2G38380, AT5G13340, AT3G45935, SNL5, HVA22C,
HPT1, IGMT2, URH1, GUS2, AT1G77270, AT2G40760, GSTU26, emb1441, AT4G30640, AT4G33985, PAB2, ANAC087, GulLO3, AT5G52130, IGMT1, AT5G48655, AT4G07965, bZIP75, CYP716A2, AT5G60760, AT1G52550, AT5G58830, AT4G02800, BLH3, AT1G33790,
AT1G64385, 4CL1, KCS5, AT4G15730, RHA1, ASP5, AT2G30115, AT5G48590, AT1G57580, AT3G49220, COBL7, CSN5B, LINC2, AT1G11640, ARF19, AT4G01180, AT2G42030, AT3G11860, AT3G27250, TBL36, PFD1, CXE18, scpl5, AT2G28570, UBP8,
TAF7, AT4G36268, VIIIA, AT5G24316, AT5G03930, QWRF2, AT2G32150, AT3G25805, RABH1c, AT1G53050, AT2G42270, ARA4, ERS2, AT3G16600, GGH3, AT5G35735, GSL12, AT1G53100, ORP3C, NTMC2T6.1, HR4, AT1G51290, AT1G23200, CYP79B3, AT1G08760,
AT3G59680, RGF9, AT5G07360, AT4G37235, NIR1, DHAR2, AT3G30770, AT1G78750, TPS02, AT5G65320, AT4G30490, AT5G55410, ABCG25, HAT1, AT4G12490, AT3G49550, AT5G59000, AT4G37280, AT1G55830, RPS5B, MGDC, PES2, CAM6, AT4G13320, AT3G59730,
RAC2, AT4G24630, AT3G14920, TBL33, AT3G55580, TTL1, EXO70H1, AT4G11393, CHX27, AT1G18550, UMAMIT43-psi, RH39, HIPP21, IAA31, AT1G70780, AT3G23450, AT3G22410, MIR823, SERK5, AT3G62730, AT1G59835, VGDH2, AT3G19690, ATG8F, AT4G13040,
MYBC1, AT3G20510, AT3G18060, CYC3B, AT4G02160, RBL2, ARO4, AILP1, AT2G28810, AT1G35340, AT5G55660, AT5G38200, SBT5.4, TRM21, AT4G32750, AT3G61680, EDA18, AT5G57070, AT2G46120, AT5G56390, SGF29a, bZIP58, AT5G55100, XTH8, RBX1,
AT4G22160, AT5G19110, AT4G18540, AT1G21350, AT5G47180, AT1G62760, LLG3, CYP724A1, PDE329, AT1G03982, CCD7, AT4G10500, AT5G59450, AT1G24530, AT3G57630, AT1G72570, AT5G46870, CESA6, AT1G29290, CIPK23, AT5G45470, AT4G18840, AT3G20150, AT3G54550, ABF1,
AT3G62790, AT5G54375, TUB9, AT1G05925, AT5G51340, KAPP, AT3G24490, AT1G24030, ANNAT7, AT4G12670, AT1G32530, ATOZI1, AT5G01230, AT3G23760, AT2G46550, AT5G44585, AT2G47440, AK-HSDH II, TED3, AT4G11860, GR1, TS1, TL29, ACS10, AT4G01595,
AT1G79100, AT4G31430, AT5G02025, AT2G35280, AT1G55045, AGD9, FBA8, AT3G47680, MAPKKK7, CPK5, AT5G47160, CYP710A1, EML1, CR88, AT5G04860, BBD1, ZCF61, PKL, AT3G50340, SESA4, B ALPHA, AT4G08230, AT3G29800, AT5G59990, AT3G53965,
UBA1, TOR, AT1G75400, AT1G02700, AT1G66850, AT4G32130, DCP2, AT4G28670, MAP70-1, AT3G07510, AT2G10931, MRPL11, HKL3, AT5G52150, TCP8, AT3G42628, AT1G47765, UPL4, AT5G03220, AT3G10240, AT5G35200, AT1G23300, AT1G52870, AT4G27270, AT5G03230,
AT1G65510, AT5G52770, PTR5, AT4G39700, AT1G27120, SUVR2, UBC34, TT4, AT3G20610, GILT, LCR21, ANL2, AT5G10946, TTL2, PSRP3/1, BGLU45, AT2G03250, AT2G24696, MEE27, ARV1, CYP96A4, AT2G20280, AT3G05810, AT2G40530, ABCI16,
GGT2, AT4G23500, AT1G21010, PVA12, GA2OX8, AT3G29180, AT5G03510, AT2G02640, AT1G54440, AT2G26720, AT1G78720, AT1G05520, RGF1, ROPGEF5, UXS1, AT3G59650, AT1G51910, AT1G76190, AT5G34828, AT1G26761, DEG4, AT4G11020, MEE56, AT1G11620, AT4G16195,
SRC2, AT4G39530, NAC074, RTFL15, AT1G15470, AT5G46780, PHT3;2, AT3G20555, AT1G53950, AT1G49110, AT1G12590, HIPP20, AT3G09160, RBE, AT3G22570, AT5G65533, AT2G25780, AT2G35208, AT1G55270, AT2G28680, AT3G53170, MYB33, MIR159b, DEG9, AT4G05030,
NPY2, AT3G55420, AT1G47670, AT5G55960, CMT2, AT1G27030, CYP71A18, ASG2, PCFS4, QRT1, AT5G38810, AT1G35210, CCP2, AT1G56145, AT1G80630, GAMT2, NEK1, AT5G13310, PDIL1-2, AT3G17350, CLE2, AT1G69485, LCR69, LPP4, RPL21C,
CPL3, AT2G16505, DRNL, AT1G75090, ARA6, AT3G49520, AT1G49050, EBF2, AT-HSFB2B, AT5G49770, AT2G25640, NPSN11, AT3G44935, RR10, RABA2b, AT5G06970, AT1G14190, AT2G04400, AT5G26670, AT3G04560, AT4G37710, AT4G19910, AT1G21420, AT5G53620, AT3G28680,
AT5G47455, AT1G32710, NRB4, AT4G18670, AT4G32285, EXO70H3, AT5G59732, PEPR2, ABCG40, AT4G26940, HAT9, AT4G39615, AT4G25160, AT5G62370, AT3G55960, AT3G13990, CYP71B9, AT1G19025, NUDT18, AT1G56230, AT2G16405, ELP1, AT5G24050, NPGR2, AT3G07600,
AT3G24517, XTH18, PHT4;6, AST56, ISU1, PME2, AT2G03390, PDC2, AT3G25210, MIR416, AT1G23110, AT3G17080, AT1G52350, AT2G35910, MPK16, AT5G65925, AT1G12190, KCS9, NAC041, CYP708A2, COPT2, AT5G10650, AT4G28350, AT1G68220, AT1G64355,
HD2B, AT5G53320, NAC082, AT3G13040, AT1G75970, AT2G43630, SIP4, AT5G39230, WRKY40, AT1G14048, AT4G36000, AT5G38350, MAKR2, TPP2, NEK6, AT2G09795, AT5G63150, AT1G10820, AT3G15570, AT1G47380, AT5G51310, AT2G33280, DMR6, AT3G06660, AT5G01365,
AT4G16470, AT1G73560, PLIM2c, GSTU27, NRT2.2, AT1G48080, AAP3, NS1, AT5G53340, AT5G15740, AT5G56350, MYB70, MYB85, AT2G39400, HB-3, ATCSLB05, NF-YB10, GSTF4, AT3G17710, AT5G52760, AT3G62350, AT3G19440, SEC61 BETA, XTH6, PEX6,
AT5G13917, XSP1, AT1G57777, AT4G32530, AT1G02650, VAMP721, AT2G17990, AT5G45780, PANK2, AT3G62950, AT3G16840, AT3G02315, AT5G04347, AT5G27280, AT5G42235, AT1G58245, AT4G18690, TBL2, SCAMP3, GATA19, AT3G55020, TRB3, GA2OX7, AT2G36632, AT1G23440,
AT4G19645, AT2G40070, AT4G18905, HCF101, NAKR2, AT3G10320, AT4G23490, AT5G30495, AT4G29750, UBA2A, AT5G37480, AT4G02310, AT5G12043, AT1G68920, AT1G79300, TRM23, ARV2, AT1G31040, ARAC5, AT4G22290, AT5G61970, AT2G34100, AT1G60545, AT2G18490, 4CL8,
SUS4, AMT1;5, AT2G42485, AT5G17350, ENODL12, AT2G20400, AT2G39795, ROPGEF11, AT1G06250, Tudor1, AT4G01671, CDA1, AGL46, AT4G11910, RLP5, AT5G57123, AT1G52200, AT1G53760, AT5G11770, AT1G51990, AT1G65483, DAR7, AT5G39645, MPK6, AT3G16851,
AT3G48550, WIP3, AT5G45560, AT1G07460, Cand3, AT3G51010, AT1G59833, AT1G50220, AT1G14930, AT1G02550, STS, TOPP3, AT5G53144, NAC042, AT4G14819, HLS1, AT3G10770, AT1G62840, LAC3, RLP55, AT4G05018, AT4G24760, AT1G61060, AT1G07450, AT3G53235,
AT1G33090, AT1G23500, FMA, AT1G09500, AT5G25290, AT1G76810, PGAZAT, AT1G68470, AT1G19190, HSP70, AT1G67270, PUB25, MAP70-4, TTN7, SERAT2;1, AT1G75800, AT1G78230, LCR29, GDAP1, FMO GS-OX4, AT4G23670, AT5G34780, SRT1, AT1G77960, AT1G66245,
LSH6, AT3G46810, AT3G57280, VTC2, KEA2, AT5G15180, AT3G17550, AT5G23400, GH9B12, PLDGAMMA3, AT4G22235, AT1G22420, CLPS3, AT5G52580, AT1G29710, AT5G23460, LBD41, AT3G57480, SAM1, PHL1, FRO5, AT1G05280, POLD4, DPMS2, DRM2,
AT1G30755, EMB2083, AT4G24110, AT2G45040, EMB1075, SIP1A, LBD40, AT5G49200, ATL15, CEP2, AT5G54560, AT2G14846, CLE17, AT3G27510, PROPEP6, AT4G32605, AGL53, AT1G44160, EIF2 ALPHA, GLP9, EMB3114, SS2, AT5G14940, CHL, PMEI1,
AT2G21420, AT3G19850, AT2G26360, CYP714A2, VHA-A3, SAP10, AT5G42232, AT1G76670, AT5G22555, AT2G41475, DTX35, AT5G53720, AT5G15050, BGAL1, AT1G53163, SNL4, AT5G63990, AT3G57160, AT5G22920, AT4G12650, MYB115, YAB3, AT5G46190, HMGS, PTM,
AT5G54100, CRK25, G18E, KCO2, AT3G60800, AT1G47813, AT5G17850, AT5G49990, LBD21, IQD16, AT1G14225, VIM4, ATMYC1, AT2G18010, BHLH101, AT4G32380, AT2G15610, AT4G01455, HDA6, AT3G55550, TAG1, AT3G13510, ARAD1, AT3G50140, AT5G63620,
emb2170, AT1G65220, AT1G06840, AT1G67280, PSAG, DAU2, HMT-1, POR C, SUB, AT1G20940, AT1G79030, ERF13, AT3G29034, AT3G54070, AT1G66780, FRB1, AT4G24330, NIP4;2, AT1G72240, AT5G28500, CYP705A12, AT3G55170, FOP1, RBL, AT3G16310,
AT3G25910, AT4G08025, AT5G18600, AT3G09960, DIR5, ATB BETA, RALFL10, AT5G03600, AT5G50010, HMT3, AIM1, NDB1, CHX26, AT5G54215, AT2G28450, AT4G08345, AT4G36850, ATBETAFRUCT4, AT3G01142, CYCD3;3, CCR2, AT3G10300, ASP1, AT4G26310, AT3G27880,
AT5G48550, GRF2, FIM5, AT2G30090, CYP86A7, AT2G43320, F8H, AT4G13780, AT2G45720, AT4G34780, AT4G28397, AT1G74990, AT5G61880, LEC1, AT1G79529, AT1G52950, AT5G02570, AT1G19396, RL5, AT2G30930, AT4G17080, AT3G10912, AT3G25120, PAP6, AT1G73470,
AT3G04920, AT5G02590, WAVH2, AT1G24130, LBD32, MEE23, AT5G12900, AT5G63070, AT5G42765, AT4G04957, AT4G37409, AT2G28140, AT5G09975, AT1G79150, AT5G03995, AT2G42990, AT5G38490, AT1G02074, AT5G61330, AT1G03210, AT1G53025, AT2G40580, AT2G34200, AT2G13900, QUL2,
AT3G07270, AVA-P2, AT5G13070, AT2G19340, AT5G46900, AT5G44830, AT3G11870, BGLU4, AT1G52050, AT3G28958, AFB4, AT1G72852, AT5G55220, BBX12, AT1G70250, MYB21, IQD29, AT1G72880, AT3G28270, AT3G16850, AT2G14500, GH9B5, GAMMA-TIP, AT1G47271, AT5G46140,
AT3G51690, DLAH, AT3G24460, AT1G05370, AT1G12340, AT1G76660, AT3G22730, FQR1, GID1C, AT4G20830, AT1G61330, AT2G32550, AT1G56680, TET11, PKT4, PP2C74, PKS1, FBH1, LCR26, AT1G09010, AT5G25860, AT1G26773, ABCI21, LAX3, BOP1,
AT1G03260, AT3G06200, AT4G12410, AT1G23201, AT1G45163, AT5G26320, AT4G36790, AT3G62400, CAM4, SCL14, AT5G35945, AT2G10440, AT5G42770, LCR45, FRI, ACR4, PP2-B12, DRT100, AT1G49360, AT5G37540, CNGC18, AT4G09930, AT2G36700, UBQ8, PNM1,
AT3G04480, MIR866, AT3G07010, IQD1, MAPR2, AT1G28240, AT2G19220, AT1G59710, UCH2, PAP13, XTH2, AT1G24140, AT5G20700, AT2G47120, AT2G17050, AT3G10910, AT4G26910, BGLU3, AT1G42430, AT1G13940, AT3G10195, AT4G15056, AT4G11570, AT3G22970, CLE21,
HVA22D, AT2G24960, NRT2.4, AT5G48660, AT5G39370, EMB3127, AT3G16895, DAF1, AT4G15060, AT2G27950, AT1G22900, AT5G15560, AT5G57000, ICE1, UMAMIT4, AT2G21780, TSM1, NTRA, AT5G53330, CAF1, AT3G46850, AT3G03550, AT5G40050, AGP16, AT2G37435,
AT4G32330, AT4G21926, AT3G06210, NHX5, AT2G17760, SPA1, GRP5, AT4G14103, AT4G29440, AT4G23760, AT1G77650, XTH4, AT1G11920, LSH9, BFN1, AT2G01240, AT5G61280, AT3G47295, AT4G00905, AT2G20390, AT4G05150, RAPTOR1, G6PD5, AT4G19530, AT5G20050,
AT3G60670, HVA22H, ATR2, AT1G30090, AT4G10320, B160, AT5G24830, CRF7, AT4G18030, NAC100, AT2G34350, PID, HSP91, AT4G21700, AT1G12100, AT2G29810, AT5G60460, AT5G17390, AT1G27350, AT5G49610, GSL8, AT5G62260, AT3G05260, AT2G46375, AT3G55430,
AT4G35030, AT1G45332, MYC4, AT3G13370, AT1G68490, AT5G15120, ADF9, COB, AT3G13700, AT1G16860, AT2G39960, AT4G00300, AT5G49334, AGO3, YSL4, AT2G39040, AT5G06480, AT1G08800, AT1G22000, AT5G13830, AT3G58330, LCR35, NQR, AT2G04395, AT1G07705,
AT4G02300, AT5G59240, AT2G26240, SUVR4, AT5G09755, AT2G25420, SEX1, AT5G50012, AT2G42460, AT1G71110, AT4G33666, AT4G15160, AT2G16460, AT4G11870, AT2G47350, AGO9, PFA-DSP4, AT2G17010, AT5G41510, HSFA8, A/N-InvB, AT2G23360, AT3G50610, AGL91, ACS8,
LUP2, ENH1, TPX2, HSP60-2, AT4G17670, AT4G23870, SYP132, AT5G41580, AIRP1, AT1G55205, HXK3, AT3G52550, GATA13, AT4G30170, CRCK2, AT5G25040, CLE14, AT2G01010, TTG2, BETA-VPE, AT5G64460, LCR82, BME3, AT1G23220, AT1G29320,
HDK, PUCHI, CPI1, AT5G15510, AT2G36220, HTA10, RTFL14, AT2G26490, AT5G07030, AT5G54370, AT2G39240, AT4G19920, ATH1, CYCA3;3, AT1G30780, AT5G17847, AT5G48790, AT1G19230, AT2G35170, PIRL6, AT1G36960, AT5G35170, AT1G23050, AT4G31895, AT5G61670,
FUT9, AT1G75740, SNF7.1, AT2G14710, DWA3, EC1.3, AT5G65990, AT4G31410, AT4G13760, SCRL10, PROPEP2, AT1G07135, AT4G38810, AT5G03610, AT4G29650, ABCI18, AT3G01015, AT4G18450, AT5G52500, PRA1.B2, AT5G67245, AT4G09070, RAN4, AT3G24518, AT4G10450,
AT4G39404, TBL11, AT2G21465, SAG21, AT2G25409, AT3G02080, MNS3, NGA1, AT3G45200, AT5G10800, RABA5b, AT4G18930, AT1G61270, PAT1, AT3G15220, AT1G67350, GRF9, AT5G14730, AT1G10020, AT5G22700, HIT3, AT5G41071, PYL2, RLP2, AT1G76892,
PMI2, emb1273, AT5G63120, AT3G60750, AT5G46160, SCRL16, DND1, RIC10, AT1G73320, MIR839, GSL03, BRL1, AT3G02100, AGO4, AT5G44680, AT4G01910, AT1G34360, AT1G67238, CARB, JAZ3, JAZ11, AT3G53342, AT1G18340, TAS3b, GAE1,
AT4G01575, AT3G62650, AT5G24000, OASA1, AT5G40275, AT5G51105, AT2G46050, AT5G02230, NDL1, CYCB1;3, AT5G42940, AT2G45610, AT2G26620, CAT8, AT2G41910, VEL3, AT3G54925, MBD7, AT2G36026, AT1G50660, AT3G10030, AT4G08691, EDR2, AT2G14760, FER4,
AT2G24130, ATN1, AT1G50740, PFN2, HY2, ABCG33, RPS15AD, AT1G11740, DAG1, AT3G24020, AT1G50603, TEL1, SCRL26, MYB76, AT4G12000, AT5G22050, AT3G53940, NAS4, AT4G19112, AT3G62630, CIPK22, AT2G21930, CLE22, AT1G01500, ALG10,
AT5G67455, DJ1F, AT5G53380, AT4G31020, AT5G38380, AT1G76820, GLYR1, AT2G25185, AT5G24610, AMSH3, AT5G11470, NUA, AT4G38690, AT2G39640, IAA11, AT4G18940, IRX14, MAPKKK19, LBD14, ASIL2, AT2G42370, AT5G20550, AT1G67640, AT1G55380, AT3G11600,
SHM1, AT1G30972, AT2G28920, NHL3, HERK1, AT3G62110, AT2G46535, RHD6, AT1G80450, MIOX1, AT3G16370, AT2G01540, RRA2, AT5G54200, AT1G10140, LTP12, P5CS2, UTR6, AT3G60850, DAD2, AT5G37290, MPK7, GRF8, MDAR1, AT2G28960,
AT5G16360, AT2G32450, AT1G79390, ROS4, AT3G26510, RAN1, AT3G22160, IAA7, AT3G46570, AT1G21925, AT1G71520, DML2, AT1G29880, AT3G11405, MIR834, AT4G15460, AT5G17750, AT2G01818, XTH32, AT4G25070, SCRL14, AT1G67300, AT2G20050, AT1G75810, TOC1,
AT5G66220, AT1G07210, AT2G18210, AT1G60400, AT5G57820, AT5G45850, AT1G44835, AT4G13010, AT3G27520, AT4G12545, AT4G15790, UCP5, PIP5K4, AGL54, ATA27, AT5G12060, AT3G44140, CSLC12, AT1G51130, AT2G30505, PRP4, AT1G44180, ARI5, CYP76C1, CPSF160,
RR21, AT3G25790, MYB74, AGL42, AT1G75170, ATCAD4, AT3G27240, YLS7, CDT1A, ARSK1, AGD13, FIS1B, AT1G49610, CSLA11, cPT5, AT2G14390, AT2G14690, AT4G10470, AT1G08210, BRU6, PPC3, UBC9, AT1G25300, AT5G45290, TBL37,
AGL92, PUB26, AT1G80500, AT4G05540, AT3G02125, AT5G63905, AT2G43160, AT5G57670, SIP2;1, AT5G12920, AT4G13130, AT5G60250, CDC20.3, AT3G16160, AT3G21310, AT5G60615, AT3G59430, FAR1, SOS5, AT5G24370, AT5G35698, AT3G56290, AT5G56430, AT4G15070, AT2G21188,
AT1G62950, AT5G46100, Erv1, AP19, ATPMEPCRC, AT1G57620, AT3G42870, AT3G13560, AT4G40050, CLE20, AT2G40130, NF-YA8, AT3G15605, AT4G13370, AT2G34360, AT3G07425, AT5G42250, MLO7, AT2G27700, AT1G72350, AT1G67130, DEG6, AT4G08400, RLK4, AT1G73580,
AT2G24480, BGLU7, AT2G18630, AT1G51230, SUT2, AT4G31340, AT4G03728, AT4G13990, SNX1, AT1G27200, AT4G02190, AT3G05920, PIL5, SGR2, AT5G03920, AT1G31370, AT1G74330, UGT73B2, IBR3, AT2G28010, AT2G42425, BAM7, AT3G46020, NIP1, AT1G31440,
AT5G63170, AT5G41614, LigB, AT3G60580, AT1G48100, AT5G05840, AT1G11185, FAD2, AT1G58225, AT1G59885, AT4G03740, AT4G37690, AT3G45680, AT3G47490, AT5G46220, AT2G46662, PERK1, AT5G48570, AT1G05140, ABCG39, SNRNP-G, RTFL12, AT4G01670, MYB98, PFK6,
AT1G34220, AT1G66360, AT4G36860, AT2G37190, AT1G18170, DNF, AST91, AT5G60310, AT1G12020, AT4G02940, AT5G38300, AT2G04037, AT4G36770, AT3G17060, HYD1, AT3G17430, AT5G49680, AT3G03852, SOB3, IQD11, AT1G60580, AT1G27290, AT1G65907, AT5G37440, AT5G11000,
AT3G24513, AT2G31440, AT4G11100, AT3G36659, AT3G05150, MYB6, AT1G02660, BAT5, WRKY47, AT1G64618, ARABIDILLO-2, AT1G78420, AT4G08910, PME1, HA3, AT2G23834, AT4G23000, AT3G13140, AT4G30230, AT3G06760, AT2G14510, EMB3141, BCAT3, UBP18, AT4G17260,
RTFL20, AT4G26385, HAI3, AT5G48140, ATAF2, AT4G30400, AT1G03960, AT1G11380, AT1G33820, AT4G21060, CYP702A2, LSMT-L, AT5G48490, AT5G42640, AT1G22700, AT1G14230, AT5G40595, IPP1, AT1G22230, AT3G10200, MEF22, AT5G38540, PDLP1, AT2G37840, HB25,
AT3G14960, CSLA14, AT3G48860, AT5G08315, RPA1A, RSH3, AT4G38650, AT1G05562, BSU1, AT1G75420, AT2G35250, AT3G01960, AT5G06350, UVI4-LIKE, ECT8, PIP1C, DEG14, AT4G19110, AT1G30790, AT3G22230, BAM1, AT1G65830, AT4G03090, AT1G63740, AT4G22510,
AT2G24550, AT4G00390, AT5G19950, AT2G46308, CYCB2;1, AT2G30380, KUP9, UMAMIT13, ATPD, NDA2, JKD, AT1G50575, BST1, AT4G39170, AT1G68080, AT5G01075, AT2G27770, AT2G26920, XBCP3, ZIFL1, AT1G24062, AT1G51980, SLOMO, AT3G51230, SPT16,
AT5G40450, EDA24, YUC4, AT2G39360, RPF1, AT5G54320, GUS1, AT1G27690, AT4G27890, AT1G12320, AT1G62780, AT2G47150, FH8, AT1G49750, AT5G16920, MIR406, AT5G40460, MED32, AT5G56670, AT1G68500, AT4G12230, WSIP2, AT5G07225, PRR1, EULS3,
AT3G61240, RCF3, AT1G33100, AT4G00610, AT4G14720, ACD11, BPC7, AT5G61260, AT5G36000, AT1G73200, AT4G04953, AT2G17740, AT3G55795, BBX27, CSN6B, LECRKA4.2, AT1G68400, TPR7, AT5G44360, AT5G40060, AT5G24430, AT4G15242, AT1G56060, PLDGAMMA1, AT1G02813,
AT5G54540, AT3G52260, MYB30, ATX1, PRORP3, GPT1, AT4G17860, SAL2, PUP11, CSK, AT5G44770, AT1G64140, PSAE-1, AT4G10603, AT1G02030, AT5G37620, AT3G28900, AT5G43870, ZF1, PGL34, AT3G28321, LCR8, LUP1, MEA, AT1G28400,
AT1G06860, IGPD, AT3G13435, AT3G24615, AT1G13840, AT1G76380, ML4, AT4G15620, CAT7, AT3G28440, AT1G34070, AT4G35710, LON2, AT3G26000, MYB117, MRB1, OPS, AT1G01180, BHLH32, AT5G25030, AT5G53205, AT3G06620, AT2G19460, AT3G23171, iqd9,
AT4G22470, AT2G03560, AT5G51560, MYB108, AT3G19370, IQD5, AT5G24460, AT59, AT1G01540, YSL7, AT4G32920, AT3G09830, AT5G65166, RIN13, AT4G36640, PCAP1, AT3G10580, AT1G72410, TRFL9, AT1G30845, IQD28, AT2G42760, AT4G35410, AGP3, AT3G28610,
AT2G29360, SUVH2, AT1G80230, AT3G60810, AT5G39580, SOL1, AT2G25190, AT1G14630, AT5G52070, AT5G66050, LBD23, ACA9, AT3G27870, AT3G59240, AT5G52610, MYB40, ATM1, KAT5, AT5G55340, CCD8, SKOR, AT3G53402, LTP6, AT1G66540, AT3G17250,
AT1G35170, RTFL10, AT3G10980, HMGB2, AT3G43970, AAE3, AT2G35260, AT4G22630, AT2G28120, ASE3, AT3G01326, ADAP, RAP2.9, MAG2, AT5G41770, AT1G79170, AT1G60010, MPK14, LCD1, AT3G17480, AT1G08750, AT1G51090, AT2G32750, SWEET11, AT5G26840,
AT1G31920, NAC067, ACS, AT5G43695, BRS1, LpxA, AT1G04320, AT3G61290, AT1G10455, AT3G04840, AT5G03580, AT1G32810, PGL5, AT1G16790, AT1G76630, AT2G31902, AT3G16700, GA1, AT1G34570, GDU3, ATE2F2, CLE6, AT1G20430, NIT1, DIC3,
AT5G61660, AT1G51160, AT2G01023, AT3G48205, AT3G23970, AT3G54080, AT1G54775, AT1G54770, AT5G19120, AT1G54070, AT4G17280, AT1G49475, APL3, AAE13, AT5G66910, CYP71A12, AT3G50030, AT3G16120, AT5G67170, AT2G38152, AT3G22415, AT3G18773, AT1G17147, AT1G75730, LOX3,
AT4G22720, AT4G35985, AT5G45960, AT5G50450, AT2G38330, AT4G12950, AT5G26617, LNG1, PKT3, AT4G01985, AT1G56418, CYP707A3, GLR2.5, AT2G43780, AT2G33255, ESR1, AT4G01703, AT3G04980, AT4G16444, AT3G05220, AT1G11560, AT3G24465, AT2G22940, AT2G04230, APC11,
AT1G70782, AT5G07230, RR23, RD2, AT2G46250, AT3G61678, AT5G57400, AT5G40700, BGAL7, AT1G80180, AT3G21590, AT2G42480, AT5G64710, NGA3, AT5G37740, LSH5, WRKY12, SMO1-1, AT2G43261, CYP714A1, AT5G65470, AT4G05250, UBC35, AT5G43540, AT5G61370,
AT5G11780, PP2-A12, AT1G67210, AT3G02880, AT1G66880, AT4G35165, AT2G28620, ATCRT1, AT1G75070, AT4G29700, AT3G43120, AT3G10990, CRK40, AT5G11325, AT1G53265, PAP19, AT5G14700, DHDPS2, AT5G33280, NADP-ME2, ABCG9, AT3G06180, AT2G35637, AT5G57710, AT1G63960,
AT1G55040, AT5G54980, AT3G44430, AT1G05970, ISU2, LPPepsilon1, ARF22, AT5G46040, AT1G09794, HAI1, MIR167c, PUM7, AT1G15130, SR34a, FBS4, BTS, CCC1, AT5G37790, CYP702A5, AT2G03230, PIRL5, AT5G48385, WIN1, AT5G51845, AT1G52420,
MYBR1, AT3G16280, AT3G13335, AT1G52190, AT2G13623, iqd2, AT1G68620, AT3G16710, AT4G33800, AT5G05790, MGT2, AT5G25010, AT5G39000, AT1G23074, AT1G26798, GATL5, MYB56, AT5G63740, AT5G39430, AUF2, AT4G40085, 2-Cys Prx B, AT1G77280, AT4G18300, RR1,
BBX14, AT1G01240, CPK21, sks13, AT5G63680, AT1G61230, CYP708A3, AT1G56630, AT4G31810, DOF4.4, AT3G04150, RHA2A, AT2G28510, AT4G22230, AT3G58560, PAL4, TPS5, PRA1.G2, EXO, TET4, RIK, AT3G23633, AT4G19925, AT5G09940, AT2G36540,
AT1G47920, AT5G54480, PRMT4A, AT5G59350, AT1G77810, NET1A, AT5G47490, SPX4, AT2G40745, AT2G03380, AT2G21180, AT5G52720, AT3G02840, AT5G60060, AT2G24530, AT2G26680, WOX8, CYP708A1, MYB89, AT1G54460, scpl4, RTFL19, AT1G69523, PIF4, AT5G42660,
AT2G03240, AT1G80540, AT1G49700, CEL5, UGD1, AT3G09510, UGT84B2, AT4G08485, AT5G14230, EMB3006, AT4G36550, AT1G73820, DER1, GRXS17, PHB2, SPS2F, AT3G23950, AT4G05590, WRKY41, AT5G39240, AT3G61960, AT2G24285, WIT2, AT1G53070, AT2G19290,
AT3G30460, AT5G59260, GA20OX3, AT1G54680, AT1G54010, A/N-InvD, AT2G30820, SS3, AT5G24230, AT1G20880, AT2G32240, AT1G35420, AT4G34975, AT5G07170, AT5G02550, AT5G16070, AT1G47940, AT5G44080, AT3G24530, AT5G02650, AT1G80320, AT2G32210, IAA10, AT5G25020, XTH29,
AT5G45120, AT4G39830, SQD2, ABCC7, AT4G09300, OEP80, AT1G67025, MSR1, MSL10, AT5G64320, AT3G26860, CYP71B11, AT4G29310, AT5G42220, MAPKKK16, AT4G16695, AT2G18980, HSFA6B, AT2G25670, USPL1, AT4G33740, AT2G05510, CPK4, GH9B17, CSLD6,
CAF1b, AT1G22040, AT4G19500, LAC7, AT1G34470, PIP1B, AT4G14746, AT1G27530, AXS2, AT1G03020, AT1G76270, AT1G19160, ROPGEF10, AT3G28690, AT1G77830, AHL1, PRA1.F4, AT2G19980, MAPKKK6, ftsh3, TUF, AT4G29690, RKL1, EXPA16, PS1,
AT5G25820, AT4G29654, AT4G12005, GPAT3, RING, AT5G44380, AT5G58540, UBC8, GTE6, ARR11, AT4G02010, AT5G26717, PAP26, AT2G35658, CRF3, GL2, AT2G28040, AT3G22100, BBX21, GDH1, AT2G22807, AT3G09020, AT1G33780, AFP3, AT2G31940,
WPP3, AT1G14460, AT4G02660, AT1G28260, AT1G75166, LEW3, AT3G30845, AT2G43880, ATK3, AT5G06050, AT3G01870, AT5G63145, AT1G53640, AT1G26240, AT5G62800, AT3G30430, AT4G33720, ARR9, AT1G06050, EXPA23, TRP1, AT1G80245, AT4G36430, AT5G54350, FLA9,
AT2G32600, AT5G47635, NPY3, AT3G12870, AT5G61680, AT5G41140, AT5G64590, SOG1, AT3G27416, AT4G03811, BON1, AT3G24180, AT3G05950, GGP1, AT5G10190, HHP5, RBP45A, AT5G48220, AT2G30960, GLP5, AT5G07322, CCS52A2, AT1G34520, AT3G12510, GLX2-4,
AT5G42140, AT1G07170, AT2G37530, AT2G43800, NUDT5, AT5G39200, AT3G49130, AT4G18590, AT4G21910, AGAL2, AT4G22520, AT1G30260, AT3G25950, SPL14, AT3G06410, AT1G28180, AT3G16650, AT4G22830, ESP, AT1G73660, nPAP, AT1G30920, AT3G26800, DEG3, SHA1,
AT4G30180, AT1G80280, ABC4, AT5G08650, PAD3, AT1G68820, AGL80, AT1G50070, KT2/3, CDC20.2, AT1G80400, MIR849, AT1G77030, AT4G15165, AT4G16770, AT3G59470, ALDH22A1, AT2G42080, MYB39, CDC27a, AT5G15010, PRA7, AT4G31740, AT1G73630, WRKY53,
CAB2, LHT7, HDG2, AT3G13650, AT1G09160, AT5G12236, TET8, AT1G74320
